Organism: Mus musculus
Source: MSigDB 2026.2.Mm, GO biological process

Members (1128):
Senp1, Ulk1, Lrrtm1, Casr, Vps35, Cdk5rap2, Mfn2, Crbn, Hras, Tppp, Limch1, Eml3, Carmil1, Dnajb8, Isl1, Arhgef10, Tfip11, Stap1, Ormdl2, Numb, Dyrk1a, Dnm2, Rap1b, Tlr2, Add1,
Cgnl1, Chga, Arhgef18, Scin, Nox4, Afg2b, Zmynd8, Atm, Cln3, Cnot1, Kank1, Wnt4, Dhx33, Arhgap24, Fermt1, Wnt5a, Isg15, Mef2c, Kit, Cd36, Oxt, Chmp7, Rbm14, Dbnl, Cck,
Rhog, Auts2, Gpc4, Dnajb2, Cdc42ep5, Tbc1d30, Crb3, Ckap5, Napa, Pink1, Rnf186, Ccl21b, Lin7c, Prrt2, Hspa1b, Nectin1, Dbn1, Dcdc2a, Ldb2, Brk1, Gsn, Farp2, Intu, Syne1, Fgfr1,
Actr2, Hrg, Pex5, Mien1, Luzp1, Wnt7a, Cdc42ep3, Arhgap33, Hspa1a, Dapk3, Patl2, Ppp1r9a, Bbs10, Pparg, Marchf7, Synpo2, Prkd1, Rcc2, Smcr8, Septin8, Vldlr, Jmjd6, Rock2, Irx3, Ica1,
Vdac2, Icam5, Arfgef1, Gltp, Nck2, Saxo1, Eps8l3, Nlgn3, Capn1, Usp17le, Hrk, Afdn, Lsamp, Tbx5, Kank2, Rac1, Arhgap18, Ube2m, Tmod2, Carmil2, Septin9, Baiap2l2, Wars1, Hgs, Fkbp4,
Icam1, Nox1, Arl2, Lzts1, Mark2, Lrrn1, Sema4a, Ift88, Ephb2, Sdc1, Eln, Ppm1f, Tmem39a, Rasa1, Spidr, Dnajc6, P2ry12, Prex1, Snx7, Hopx, Mtor, Gpbar1, Cnot6, Rabep2, Fam120a,
Twf2, Prkaa2, Cnot6l, Colq, Atg2a, Tmod1, Fmn1, Stx18, Fhod1, Akt1, Ubqln2, Mmp3, Fer, Abitram, Cep97, Cntnap2, Popdc1, Oprd1, Cdc34b, Epn1, Rap1a, Rdx, Slf2, Sumo1, Syt11,
Atg7, Npm1, Nphp4, Pdzd11, Sass6, Mark1, Asic2, Afg2a, Sigmar1, Rab3ip, Ccdc88a, Rac3, Dut, Eif4g1, Clip3, Dync2li1, Stub1, Arhgap35, Clasp1, Akirin1, Ajuba, Zfp574, Lpar1, Lrp1, Snai1,
Moap1, Rcc1, Chmp1a, Gja1, Rtel1, Stxbp5, Sgk1, Cldn5, Dync1h1, Mdm1, Usp50, Odf2, Tppp3, S100a10, Nupr1, Nphp1, Ifi207, Tlr4, Ifnb1, Rnf5, Ripor2, Negr1, Odad3, Arhgap44, Stil,
Opcml, Emilin1, Nrg2, Dact1, Rock1, Mark4, Vegfa, Vasp, Tlr6, Tfrc, Ssh3, Dlg5, Lmod1, Lrrk2, Asap3, Mapk9, Arhgef2, Srgap2, Smpd3, Nrxn1, Samd8, Cfl1, Syne2, Nek9, Tgfb1,
Chmp3, Sdcbp, Srpx2, Ptpn1, Cd47, Tgfbr1, Slitrk6, Cobl, Rasip1, Ulk4, Cyria, Lrfn5, Grin1, Cep192, Eps8l1, Atat1, Chmp1b, Adcy7, Smad3, Rpl13a, Trim65, Scfd1, Adnp, Sgms1, Cbln1,
Cdk2, Arpc2, Slit2, Sh3yl1, Clstn2, Ikzf1, Stk26, Fas, Mrtfa, Hck, Sirt3, Anln, Igtp, Chmp6, Snca, Nrp1, Tpm1, Arhgef15, Atr, Ercc1, Ndrg4, Dnajb1, Rab5a, Mphosph9, Col16a1,
Plcg2, Ptk2, Eif4ebp1, Poldip2, Zdhhc5, Kank3, Irgm1, Psd, Casp1, Il5, Robo1, Gbp5, Xlr4b, Nrxn2, Mapre1, Tmc8, Fchsd1, Efnb1, Slc12a5, Terf1, Traf3ip1, Kif14, Esam, Piezo1, Rapgef1,
Sdc4, Map3k7, Pcsk5, Eef2k, Cep135, Tacstd2, Msn, Nbdy, Mavs, Dnajb6, Sacs, Chd4, Cntrob, Prickle2, Ankra2, Cep128, Pcdh7, Ttbk1, Fhod3, Prkch, Lats2, Snx9, Mapk15, Chmp5, Nlgn2,
Synpo2l, Ace2, Plk2, Capza1b, Dkk1, Lhfpl4, Capza2, Usp16, Ifng, Rhod, Fnip2, Traf2, Brcc3dc, Rap2a, Pdlim4, App, Ralb, Abca1, Was, Dab2ip, Kcnk6, Peak1, Ankrd27, Pten, Podxl,
Pfn5, Camsap1, Prkn, Paqr4, Clrn1, Vil1, Bax, Arhgap28, Abi3, Slitrk4, Slitrk3, Tbcd, Efnb3, Ttc8, Nop53, Neurl1a, Ndel1, Coro1c, Nedd8, Inpp5k, Hspa8, Sox9, Nr1h2, Aqp1, Ghsr,
Tnf, Lima1, Hcfc1, Nlgn1, Bbs4, Actr3, Usp10, Nav3, Xrcc5, L1cam, Rap1gap, Plekhm1, Chek2, Raf1, Arhgef7, Kctd10, Dcx, Zmynd10, Tbc1d7, Bag5, Tbc1d12, Vill, Usp9x, Csnk1a1, Macf1,
Foxc2, Swap70, Chrnb2, Plxnb3, Tjp1, Crmp1, Bcl2l11, Noto, Snai2, Cdk10, Abl1, Selp, Ephb1, Ubap2l, Arhgap4, Bik, Gna13, Mtmr3, Gdf2, Ptpn22, Prkaca, Nme7, Nck1, Fbxl2, Stau2,
Wasf2, Hif1a, Cdc42ep1, Fermt2, Tsc1, Mapk8, Ccl24, Cdc42ep2, Tal1, Pak3, Rapgef6, Dlc1, Fam110c, Ghrl, Abi2, Zfp750, Tlr9, Cxcl13, Kank4, Becn1, Dock10, Ccn2, Cnot2, Syngr3, Hyal1,
Lzts3, Kif9, Rp1, Trim30a, Lcp1, Myd88, Trim31, Notch1, Capg, Rtn4r, Wipi1, Ahr, Psmc6, Il1rapl2, Dzip1, Wdr44, Kat2a, Ttbk2, St8sia2, Cdkl5, Chmp2b, Espn, Mycbp2, Pdcd6ip, Napb,
Arf6, P2rx7, Ormdl1, Hspa5, Elmo1, Mefv, Shank1, Jam3, Csf3, Dnajc15, Fzd5, Id1, Il1b, Tmeff2, Sub1, Cyfip1, Ldb1, Il17a, Tmod4, Itgb1bp1, Mmp14, Tmsb4x, Clu, Baiap2, Capn2,
Fam98a, Ambra1, Akain1, Tie1, Mdga1, Thra, Bin1, Eif2ak2, Hnf4a, Htt, Ccp110, Lrtm1, Camsap3, Cep295nl, Fam107a, Rgcc, Ephb3, Synpo, Xaf1, Plk1, Zdhhc12, Nrg1, Adamts16, Clasp2, Ift140,
Dpysl2, Rhpn1, Osbpl2, Farp1, Togaram1, Mmp1b, Nlrc3, Bag4, Kcnk13, Cotl1, Tmod3, Cpeb3, Myo1c, Rbx1, Gbp2, Cav1, Frmd7, Iqgap1, Anp32a, Mstn, Mak, Pdlim5, Lin7b, Terf2, Nae1,
Ctnnb1, Ikbke, Nat9, Snx4, Gpm6a, Lamp2, Alms1, Cyrib, Arhgap40, Pfn3, Aplnr, Trim47, Atp13a2, Snf8, Slit1, Avil, Smad4, Tmem216, Ntng2, Mdga2, Abhd8, Myo3b, Abi3bp, Igsf11, Dclk1,
Rhoc, Trappc12, Ccl11, Airim, Hspa2, Dynlt2b, Plek2, Arhgap6, Svil, Map4k4, Numbl, Cyfip2, Ptpn11, Fnbp1l, C9orf72, Caly, Nf2, Sptbn2, Gnl3l, Pqbp1, Pik3r2, Arhgef9, Dock4, Rhpn2, Cdkl1,
Lmod2, Tchp, Usp33, Map2, Rab3gap2, Sphk2, Creb1, Elavl2, Ppp1r35, Ect2, S1pr2, Myh9, Cryab, Nlrp3, Poc1b, Kif24, Enpp7, Nphs1, Slain1, Ptprs, Plce1, Tsg101, Znfx1, Ntn1, Insm1,
Sdccag8, Cep120, Rab11fip3, Tek, Arap1, Spag5, Ppp1r16b, Epha2, Wdpcp, Evl, Cav3, Entr1, Oaz3, Evi5l, Nsf, Lcat, Fblim1, Snap91, Wasl, Cbln2, Aida, Fchsd2, Cdh5, Med25, Hip1r,
Pfn1, Hdac6, Eml2, Sh3pxd2b, Slx4, Pla2g6, Rnf7, Sipa1l1, Stam, Ccl21a, Wnt1, Fuz, Caskin1, Hsf1, Trhr, Lrfn4, Src, Flna, Mir129-2, Il1rapl1, Grid2, Trabd2b, Tacr1, Wnt10b, Plekhg2,
Hmgb1, Zdhhc8, Or6a2, Ptprj, Epha3, Ctnnbip1, Coro1a, Sncaip, Sdc2, Trem2, Rhoa, Ift46, Odf2l, Snx30, Tgfb3, Gba1, Mtss1, Fez2, Pip4k2a, Mtm1, Dmtn, Zdhhc1, Limk1, Ice1, Rab40b,
Nup62, Stmn1, Phldb2, Wdr45, Abhd17a, Met, Arpc5, Rictor, Apc, Phf23, Syndig1, Igf2bp1, Myo10, Ankrd28, Gak, Fzd1, Cldn7, Gda, Psmc5, Ntrk3, Sorl1, Kirrel1, Gpm6b, Nckipsd, Lcmt1,
Lmod3, Pxn, Stx1b, Ppp2ca, Tirap, Chmp2a, Sh3glb1, Antxr1, Eef1a2, Rab29, Cand1, Rapgef3, Dnm3, Ticam1, Dnaja4, Samd4, Rab40c, Senp6, Btk, Stxbp6, Trim11, Numa1, Palm, Arf4, Redic1,
Tac1, Nptxr, Add3, Apoe, Six1, Pkp2, Cep295, Prl2c2, Cul5, Nckap1l, Kdr, Slain2, Yap1, Tnik, Ccdc15, Tmsb15b2, Flii, Ankrd53, Srgap3, Capza3, Ccl19, Cdc34, Vcp, Abca3, Stx1a,
Gnas, Bhlhb9, Bdnf, Ccn1, Wrap73, Efna5, Rhoq, Pip4k2c, Apod, Dlg4, Mkks, Epha7, Caprin1, Lrfn1, Ube3b, Sec22b, Lmo4, Irgm2, Ptpra, Ccdc141, Musk, Cdc42, Kiss1r, Thy1, Twf1,
Capza1, Slk, Tgfbr3, Skap1, Park7, Apoa1, Snx18, Arhgef10l, Gba2, Atp8b1, Rtn4, Epb41l5, Prkcz, Has3, Arhgap32, Dock1, Prune1, Sorbs3, Vstm5, Ppp2r5b, Clstn1, Chmp4c, Ikbkb, Fes, Sema4c,
Pan3, Adgrl1, Pak2, Bak1, Slf1, Srgap1, Tapt1, Lrrtm2, Fmr1, Stmp1, Lrp4, Git1, Cep76, Pik3r1, Tubb4a, Myadm, Dynll1, Dusp22, Flrt2, Pde4dip, Gap43, Actg1, Myo3a, Bbc3, Clstn3,
Ezr, Cldn1, Rab11a, Wnt3a, Ublcp1, Ptprd, Add2, Inpp5j, Ska1, Rps6, Hcls1, Def8, Rack1, Elapor1, Plppr5, Eps8, Slc39a12, Myo5b, Srcin1, Cdkn1b, Hnrnpu, Psen2, Rab1b, Dpysl3, Cc2d1a,
Lims1, Fez1, Rnf7l, F2rl1, Ptk2b, Palld, Osbpl3, Ptpn13, Fscn1, Tbc1d14, Htr4, Hdac4, Syp, Spice1, Ccr7, Braf, Prkcd, Abca2, Vps4b, Lrrn3, Has2, Prkaa1, Mtpn, Atp7a, Ccl26,
Epha1, Capzb, Trp53, Rab3a, Rps3, Zfp827, Mns1, Dock11, Cdkn2a, Iqsec2, Cptp, Gm14137, Rab10, Nol3, Psrc1, D7Ertd443e, Ncam1, Ift20, Mlst8, Cyld, Hap1, Lats1, Grb2, Acvrl1, Shank3,
Hes1, Lefty1, Pycard, Csf2, Pum2, Dusp3, Vps4a, Cux2, Gpr65, Ddx3x, Crocc, Pecam1, Tpr, Lrrtm4, S1pr1, Hsp90aa1, Arhgap12, Bmp7, Rab11b, Ace, Gdi2, Mcidas, Dsg3, Ncln, Myoc,
Rest, Crtac1, Atg5, Lrrc4c, Riok3, Unc13b, Stxbp1, Asap1, Vcl, Exoc7, Slitrk5, Trim37, Rab17, Lrsam1, Grem1, Brcc3, Eps8l2, Rac2, Sirt2, Nedd4l, Sema4d, Casp4, Nectin3, Nudt16, Ppp1r9b,
Bin3, Ehmt2, Hjurp, Nek7, Svip, Thbs2, Map3k1, Tenm2, Dlg1, Tmem67, Rab3gap1, Tppp2, Ppfia1, Mpp7, Clec7a, Kif21a, Map1b, Cdh17, Mad2l2, Rims1, Arpc5l, Tnfsf18, Vapa, Marchf5, Cx3cl1,
Agt, Ep300, Cul3, Drg1, Sost, Kctd17, Carmil3, Pfn2, Lrtm2, Rabl3, Setd5, Gsk3b, Arhgef5, Rbm10, Slitrk1, G3bp1, Lgals3, Stmn2, Ormdl3, Limk2, Ntm, Enpp2, Coro2b, Cttn, F11r,
Bmf, Birc2, Trim32, Bid, Mapt, Asic1, Mapre3, Agrn, Daam2, Pak1, Oxtr, Plek, Ssh2, Atg3, Clip1, Trpm2, Camsap2, Mettl18, Hax1, Alox15, Ogt, Lrfn3, Cript, Tesk1, Clec2i,
Sphk1, Cracd, Ppp2cb, Cinp, Cd24a, Vps11, Abcb7, Rnf4, Styxl1, Ptger4, Ube2v2, Srf, Mecp2, Prkce, Syk, Slx1b, Pan2, Ccsap, Dctn1, Rala, Xlr3b, Atmin, Slitrk2, Kat2b, Ssh1,
Lrrc4b, Unc13a, Pikfyve, Gpsm2, Plk4, Cdc42ep4, Ppm1e, Nckap1, Trim9, Il1rap, Six4, Lrrtm3, Prkcq, Prickle1, Serpinf2, Baiap2l1, Iglon5, Prkca, Washc1, Rab7, Pip4k2b, Akap9, Rapgef2, Cpap, Iqsec1,
Fnip1, Lin7a, Brsk1

Gene list: GOBP_REGULATION_OF_CELLULAR_COMPONENT_BIOGENESIS
regulation of cellular component biogenesis
Exact source: GO:0044087
